Gene list: DG(20:4(5Z,8Z,11Z,14Z)/20:5(5Z,8Z,11Z,14Z,17Z)/0:0)
Species: Homo sapiens
Database: Harmonizome dataset HMDB Metabolites of Enzymes
Link: http://www.hmdb.ca/metabolites/HMDB07520
Set type: metabolite
Association: protein-metabolite associations by manual literature curation
Measurement: association by literature curation

Genes (120):
DGKG TNS2 AGK SGMS2 DGKE PLCB1 RASGRP3 UNC13A AWAT2 PLCD1 PNPLA3 PLCG1 PRKD3 PLCZ1 PLPP2 AWAT1 MOGAT2 DGKH STAC2 TRPC6 KSR2 DGAT1 MOGAT1 PGS1 PLPP3
CDS1 GMIP PLCB3 LIPF RACGAP1 PNLIPRP1 PNLIP DGKI UNC13C CHN2 PLEKHM1 ARHGEF28 LIPE TRPC7 PRKCQ SGMS1 MYO9B PRKCZ RAPGEF2 LIPG ARHGEF2 PLPP1 DEF8 PLCD4 PLCG2
DGAT2 PNLIPRP2 DGAT2L6 STAC3 CHN1 VAV3 PNPLA2 ARHGAP45 BRAF PRKCB RAF1 CDS2 PRKCH DGKB RASSF5 PITPNM1 RASGRP2 DGKD RASSF1 UNC13B PRKCD RASGRP4 PLCH1 PRKD1 DGKK
GAL3ST1 DAGLB PLEKHM3 PLCH2 TRPC3 DAGLA PRKCG KSR1 SNTG1 PRKCI PLCE1 STAC ROCK2 PRKD2 AKAP13 CDC42BPA CDIPT PLCD3 CDC42BPB PLCB4 MOGAT3 ARAF PLEKHM1P1 ROCK1 CIT
CEL LPL CDC42BPG PDZD8 PNPLA4 RASGRP1 DGKZ PCYT1A MYO9A ARHGAP29 PLCB2 PRKCE VAV2 DGKQ PNLIPRP3 PRKCA CHPT1 DGKA VAV1 LIPC
